Set: Hyperadrenalism
Species: Homo sapiens
Database: Enrichr library Rare Diseases AutoRIF Gene Lists
Set type: genes associated with a disease
Resource: https://amp.pharm.mssm.edu/geneshot/

Genes (106):
ACCS, ACE, AFP, AGA, ANG, APC, ARC, ARMC5, ATP1A1, ATP2B3, AVP, BAD, BAX, BCR, BSND, CA2, CACNA1D, CACNA1H, CASR, CBS, CD4, CFTR, CIC, CLC, CLCNKA,
CLCNKB, CRH, CRP, CRY1, CRY2, CTNNB1, CTNS, CYP11A1, CYP11B1, CYP11B2, CYP17A1, CYP19A1, CYP3A4, CYP3A5, DBP, DCT, DST, EGFR, FH, FOS, FST, GAL, GAN, GHRH, GIP,
GIPR, GLA, GNAS, HBA1, HMOX1, HP, HSD11B1, HSD11B2, HSD3B2, ICAM1, ITCH, KCNJ1, KCNJ5, KIT, MAL, MARCO, MC2R, MEN1, MKI67, MRAS, MSC, NPY, NR3C1, NSF, PAH,
PCNA, PDE11A, PDE8B, PKD2, POLE, POMC, PRKACA, PRKAR1A, PRL, PTGS2, PTH, REN, RET, RHO, SCNN1B, SHBG, SLC12A1, SLC12A3, SRI, SST, STAR, TG, TGFB1, TNF, TNN,
TRH, TTPA, TYR, UMOD, VIP, VWF
